Organism: Homo sapiens
Source: miEAA, GO Annotations indirect mature

microRNAs (109):
- hsa-miR-6504-3p
- hsa-miR-1276
- hsa-miR-20a-5p
- hsa-let-7g-3p
- hsa-miR-374c-5p
- hsa-miR-6864-3p
- hsa-miR-548ar-3p
- hsa-miR-4698
- hsa-miR-545-5p
- hsa-miR-3620-3p
- hsa-miR-106b-5p
- hsa-miR-1260b
- hsa-miR-545-3p
- hsa-miR-3908
- hsa-miR-376b-5p
- hsa-miR-224-3p
- hsa-miR-302b-5p
- hsa-miR-500a-5p
- hsa-miR-17-5p
- hsa-miR-522-3p
- hsa-let-7a-2-3p
- hsa-miR-196a-5p
- hsa-miR-8485
- hsa-miR-455-3p
- hsa-miR-3132
- hsa-miR-3646
- hsa-miR-944
- hsa-miR-5011-5p
- hsa-miR-297
- hsa-miR-6073
- hsa-miR-6780a-3p
- hsa-miR-155-5p
- hsa-miR-195-5p
- hsa-miR-130a-3p
- hsa-miR-6881-3p
- hsa-let-7d-5p
- hsa-miR-532-3p
- hsa-miR-4495
- hsa-miR-222-3p
- hsa-miR-9-5p
- hsa-miR-8056
- hsa-miR-5696
- hsa-miR-3662
- hsa-miR-424-5p
- hsa-miR-4709-3p
- hsa-miR-4786-5p
- hsa-miR-7111-3p
- hsa-miR-5000-5p
- hsa-miR-335-5p
- hsa-miR-583
- hsa-miR-579-3p
- hsa-miR-5093
- hsa-miR-4752
- hsa-miR-655-3p
- hsa-miR-659-3p
- hsa-miR-1-3p
- hsa-miR-6502-3p
- hsa-miR-3691-5p
- hsa-miR-190a-3p
- hsa-miR-107
- hsa-miR-7114-5p
- hsa-miR-3120-3p
- hsa-miR-588
- hsa-miR-423-3p
- hsa-miR-205-5p
- hsa-miR-3939
- hsa-miR-548az-3p
- hsa-miR-1238-3p
- hsa-miR-664b-3p
- hsa-miR-3924
- hsa-miR-197-5p
- hsa-miR-5191
- hsa-miR-15a-5p
- hsa-miR-328-3p
- hsa-miR-29b-3p
- hsa-miR-548e-3p
- hsa-miR-338-5p
- hsa-miR-4484
- hsa-miR-670-3p
- hsa-miR-101-3p
- hsa-miR-3672
- hsa-miR-302d-5p
- hsa-miR-183-5p
- hsa-miR-4311
- hsa-miR-562
- hsa-let-7a-5p
- hsa-miR-520c-3p
- hsa-miR-490-5p
- hsa-miR-15b-5p
- hsa-miR-548f-3p
- hsa-miR-424-3p
- hsa-miR-1229-5p
- hsa-miR-548a-3p
- hsa-miR-497-5p
- hsa-miR-5584-5p
- hsa-miR-16-5p
- hsa-miR-106a-5p
- hsa-miR-935
- hsa-miR-484
- hsa-miR-144-3p
- hsa-miR-6838-5p
- hsa-miR-3606-5p
- hsa-miR-548ad-3p
- hsa-miR-298
- hsa-miR-567
- hsa-miR-551b-5p
- hsa-miR-5582-3p
- hsa-miR-3688-3p
- hsa-miR-376c-5p

microRNA set: astrocyte activation involved in immune response (GO:0002265)
